# GO0051276 chromosome organization

Organism: Homo sapiens
Source: miEAA, miRWalk GO mature

microRNAs (80):
hsa-miR-132-3p, hsa-miR-485-5p, hsa-miR-320b, hsa-miR-296-3p, hsa-miR-96-5p, hsa-miR-24-3p, hsa-miR-181a-5p, hsa-miR-484, hsa-let-7f-5p, hsa-miR-615-3p, hsa-miR-98-5p, hsa-let-7g-5p, hsa-miR-146a-5p, hsa-miR-31-5p, hsa-miR-182-5p, hsa-miR-877-3p, hsa-miR-34c-5p, hsa-miR-612, hsa-miR-331-3p, hsa-miR-145-5p, hsa-miR-378a-3p, hsa-let-7b-5p, hsa-miR-149-5p, hsa-miR-135b-5p, hsa-miR-27a-3p,
hsa-miR-221-3p, hsa-let-7a-5p, hsa-miR-429, hsa-miR-18a-5p, hsa-miR-10a-5p, hsa-miR-222-3p, hsa-miR-135a-5p, hsa-miR-148a-3p, hsa-miR-605-5p, hsa-miR-26b-5p, hsa-miR-335-5p, hsa-miR-214-3p, hsa-miR-210-3p, hsa-miR-106b-5p, hsa-miR-155-5p, hsa-miR-34b-3p, hsa-miR-608, hsa-miR-34b-5p, hsa-miR-128-3p, hsa-miR-21-5p, hsa-miR-125a-5p, hsa-miR-451a, hsa-miR-186-5p, hsa-miR-215-5p, hsa-miR-324-5p,
hsa-let-7c-5p, hsa-miR-125b-5p, hsa-miR-25-3p, hsa-miR-320a-3p, hsa-miR-449c-5p, hsa-miR-23b-3p, hsa-miR-26a-5p, hsa-miR-150-5p, hsa-miR-93-5p, hsa-miR-877-5p, hsa-miR-380-5p, hsa-miR-421, hsa-miR-375-3p, hsa-miR-1285-3p, hsa-miR-769-3p, hsa-miR-10b-5p, hsa-miR-100-5p, hsa-miR-16-5p, hsa-miR-744-5p, hsa-miR-15a-5p, hsa-miR-34a-5p, hsa-miR-17-5p, hsa-miR-454-3p, hsa-miR-504-5p, hsa-miR-20a-5p,
hsa-let-7c, hsa-miR-192-5p, hsa-miR-30d-5p, hsa-miR-423-5p, hsa-miR-30a-5p
